Organism: Homo sapiens
Source: miEAA, NPInter precursor

microRNAs (3):
- hsa-mir-30c-1
- hsa-mir-1260b
- hsa-mir-99a

microRNA set: NFE2L1
